McKusick-Kaufman syndrome
Rattus norvegicus, Alliance of Genome Resources disease annotations

A syndrome characterized by neonatal onset of genitourinary malformations, especially hydrometrocolpos, polydactyly, and, more rarely, heart or gastrointestinal malformations that has material basis in homozygous or compound heterozygous mutation in MKKS on 20p12.2.

Identifier: DOID:0111255
Synonyms: HMCS; hydrometrocolpos, postaxial polydactyly, and congenital heart malformation; hydrometrocolpos-postaxial polydactyly syndrome; hydrometrocolpos syndrome; MKKS
Parent terms: is a autosomal recessive disease; is a polydactyly; is a congenital heart disease; is a syndrome; is a uterine disease; is a Hydrocolpos; is a Multiple Abnormalities
Evidence codes: IEA electronic annotation

Associated genes (1):
- Mkks (MKKS centrosomal shuttling protein): implicated via orthology, IEA based on MKKS (Hsa)
